LUA
Caenorhabditis elegans, WormBase anatomy annotations

Neuron class of two interneurons with cell bodies situated in the lumbar ganglia.

Identifier: WBbt:0008031
Parent terms: is a interneuron
Child terms with annotated genes: LUAR (40); LUAL (226)

Genes expressed here: enriched, WBPaper00061651 (63):
ast-1, C01G5.25, C08G9.1, C39H7.2, C46C11.3, cab-1, cah-5, cal-3, clec-95, ctdh-1, D2023.3, eat-4, egl-21, egl-8, F07H5.4, F11C7.6, F28F9.3, F40F8.5, F58H1.7, flp-12, flp-14, flp-16, flp-19, flp-20, flp-26,
flp-4, flp-5, flp-7, glb-16, glb-4, gmap-2, gnrr-2, gpa-10, hot-4, ins-18, inx-11, K03A1.4, lgc-38, lhpp-1, lipl-6, nlp-43, nlp-88, nlp-99, npr-29, npr-42, nssp-15, nssp-88, pghm-1, plp-1, pph-1,
pqm-1, rfl-1, T28B8.1, tbx-2, tpan-1, ule-1, unc-68, unc-80, W03G11.4, Y23B4A.1, Y38F1A.4, Y55B1BR.6, zig-4

Further genes annotated to more specific terms (173):
acr-17, AH9.6, anp-1, arrd-23, bigr-1, bug-1, C03D6.1, C34B4.3, C40H5.13, C44H4.8, C54D10.5, cal-8, cat-6, ceh-100, ceh-21, ceh-30, ceh-38, ceh-39, ceh-41, ceh-44, ceh-48, ceh-58, ceh-74, ceh-82, ceh-88,
ceh-89, cfi-1, clc-3, clec-12, coel-1, cpd-2, cpx-2, D1022.2, D2096.5, daf-5, dgk-5, dhs-17, dmsr-2, dmsr-5, dmsr-6, dpf-2, dpy-7, dyc-1, egl-43, egl-5, exp-1, F09G8.5, F19C7.8, F20A1.2, F26H9.5,
F32B5.7, F32D1.11, F32D1.3, F35D2.3, F36D4.1, F36H9.7, F44A6.4, F48E3.2, F52D10.4, F54C9.7, F57C9.6, F58A3.4, F58H7.11, F59B8.1, fbxc-41, flcn-1, flp-11, flp-25, fmi-1, frpr-18, gar-3, glb-10, glb-14, glb-15, glb-23,
glb-24, glr-5, glt-5, gly-2, gpa-6, gpla-1, gst-40, hst-3.2, iglr-3, inx-13, inx-7, itr-1, K01A12.3, K03A11.5, K04H4.5, K10D3.4, K11D9.3, lgc-58, lin-41, linc-25, lmp-2, M7.12, madf-5, mboa-4, mgl-1,
nab-1, nca-2, nep-2, nhr-126, nhr-186, nhr-99, nlp-13, nlp-45, npr-21, nssp-72, nssp-73, nssp-84, nsy-7, ocr-2, pde-3, pdf-1, plr-1, plx-2, ptr-18, R03G8.3, R11F4.2, R11G1.1, R11G1.7, rbf-1, rga-6,
scd-1, seb-3, ser-2, ser-7, sgk-1, shc-2, shk-1, slc-36.2, smoc-1, smp-2, snt-2, snt-5, srab-12, srab-25, srdf-3, sro-1, ssr-2, T05C1.2, T08G11.3, T19A5.3, T21C9.11, T26H5.10, T27F6.10, T28C12.1, tiam-1,
tkr-1, twk-48, twnk-1, unc-10, unc-9, vab-1, VC27A7L.1, W04A8.5, W09G12.10, Y17D7C.9, Y43F8C.11, Y45G5AM.6, Y54G2A.45, Y55F3C.13, Y82E9BR.1, Y82E9BR.17, zag-1, ZC21.6, ZC250.4, zfh-2, ZK1290.14, ZK616.1, ZK697.14
